Organism: Homo sapiens
Source: Probes & Drugs

Targets (4):
- CCKAR (cholecystokinin A receptor): cellular pActivity 4.98
- OPRD1 (opioid receptor delta 1): biochemical pActivity 6.05; cellular pActivity 6.7
- OPRM1 (opioid receptor mu 1): cellular pActivity 5.58
- CCKBR (cholecystokinin B receptor): cellular pActivity 8.01

Compound: Tyr-D-Pro-Gly-Trp-NMeNle-Asp-Phe-NH2
